# CDKL5 (cyclin dependent kinase like 5)

Organism: Homo sapiens
Source: KEA3, PhosD.All library
Content: substrates predicted by PhosD

Predicted substrates (459):
MATR3, SYK, NIPBL, MAPK12, INSR, CDK2, JAK1, KLF1, PLEKHA5, PPP1R8, RFC3, DYRK1A, GSK3A, BLM, RPA2, UPF3A, IPO4, THOC6, CASK, HNRNPC, SRSF9, CSNK1A1L, CYTH1, ELAVL1, RBM10,
NTPCR, RBM15, HNRNPAB, DDX46, APBB1, TAL1, ABCA1, IRAK1, GTF3C2, CHTF18, CDKL5, LARP7, ZC3H13, DDB1, SNRNP40, VCP, GSK3B, DDX20, WDR33, TIAL1, FANCM, TP53, DDX5, KATNA1, DDX3X,
SNTA1, SFPQ, POLDIP3, EVL, DAB2, PRKACA, RAE1, HLTF, RUVBL1, ITCH, RUNX2, CHD4, FLNC, RFC1, RAVER1, DDX1, AP1B1, HCFC1, HNRNPH1, RIOK1, HOXB8, HAND1, RASGRP3, TARDBP, PIK3CA,
LIN28B, LIG3, SELENBP1, DYRK1B, MMS19, NIN, RFWD3, EEF2K, DYNC1H1, XPO1, SNTB1, HNRNPF, HNRNPCL1, IFNAR1, RBM8A, CFTR, ESYT1, DDX17, PABPC1, SRSF7, STK11, EIF2S1, RECQL4, STK38L, NBN,
ESRP2, PPIE, PRKCD, RBM25, POLR2L, NFKB1, PAK1, IGF2BP2, TCOF1, HTATSF1, SRSF6, STRAP, VASP, PRP4K, RBM26, TRIP12, LRRC4C, ISL1, GPN1, MPRIP, BUB3, PRKG2, CETN1, HNRNPH2, CELF1,
MYBL2, GNB5, SPTBN1, PKNOX1, SNRNP200, RNASEH1, AFAP1, PRKCB, TEX10, CHEK1, RANBP9, DAZAP1, MCRS1, SMAD4, RFC4, RBMX, EGFR, LGR4, EDC4, RAD51, PRKCA, PHOX2A, LYN, DHX36, STK36,
GRK5, U2SURP, CNOT9, PTBP1, RELA, POLD1, RAD54B, SRSF2, MAGI1, POU2F1, TRA2B, KPNA2, SEH1L, PPP2R1A, PPP2R2A, WDR77, SRSF1, UPF3B, PABPC4, PBX2, MYC, PKN1, CLPX, TRA2A, HNRNPD,
CDK1, PDS5A, RPA1, MCM4, SMAD2, IGF1R, KLF4, PLCB1, HNRNPR, FN1, WDR43, SPTAN1, MLKL, WDR75, RNF8, FUS, SF3B1, HNRNPA2B1, COPB2, DAPK3, MXD1, WDHD1, MLXIP, ILF3, APC,
IGF2BP1, RPL8, SRPK1, POLE, RBM14, TERF2IP, L1CAM, ZNF638, HOXA9, RYR2, EIF4A3, EED, STAT1, RBM23, PRKCZ, IPO11, FLNA, SRSF10, REV3L, RUVBL2, MYRF, WDR82, IQGAP1, EXOSC10, STAU1,
ATM, RPS24, REST, LRRK2, RPS11, HNRNPA1, ARHGEF2, EEPD1, CAND1, IL6ST, EWSR1, CDK12, CPSF4, MIDEAS, PKP3, KIN, CDC40, MACF1, MAPK3, CDK16, ABL1, RPS6KA1, KDM1A, RBBP7, CHEK2,
AURKA, SRBD1, SMG1, HGH1, AKAP13, SP1, MCM6, SRC, NABP2, SMARCAD1, SYMPK, WDR5, LIMK1, ERCC6, SCYL2, HELQ, CKAP5, TAF15, VCAM1, PPP2R2B, PAN2, EPB41L3, WDR3, RAF1, SMARCA5,
PRKACB, MTREX, PRKACG, CAMKK2, PALB2, SNRNP70, SMARCAL1, RPS6KA2, MDC1, MLXIPL, ITGB4, PTPN13, CHD3, DGCR8, MNT, RFC5, DDX23, CDK9, SRSF5, RBM39, SMAD1, NUCLEOLIN, PRKCQ, PPP2R5E, RPS2,
CSK, IKBKB, LCP1, DDX39B, SRPK3, SMARCC2, SKIC8, MCM2, TP73, EIF4B, RPA4, RPA3, RAD54L, SF3B3, MAPKAPK5, MAP2K4, HELLS, RECQL, NXPE4, SUZ12, MTOR, RBFOX2, HNRNPDL, MXD4, TCERG1,
CSNK1A1, WRN, PRPF19, BRIP1, SKIC2, PLK1, SNRPA, SRSF3, CAB39, PRKCE, GTF2H1, MAP2K1, CDK7, DNAAF5, LATS2, HNRNPM, PLRG1, RBM4, CDC5L, RFC2, AP2A2, RACK1, ELP2, SIK1, NONO,
HIPK2, TSC2, CDC7, ADAR, PRPF40A, SMAD3, BTRC, DROSHA, SYNCRIP, MAP3K3, YBX3, HNRNPA3, NECAB2, HNRNPL, MYOF, PRKDC, STRBP, PIN1, XRCC3, NXF1, MLX, YBX1, RAVER2, RECQL5, CHUK,
HNRNPA0, STAT3, SRSF4, AP2A1, CPSF7, RNPS1, STK38, AKT3, NUFIP1, TERF1, ZFR, RBM22, HAND2, MUS81, PPP1R10, PLK3, BRAF, IRS1, RPS6KC1, DCAF7, GEMIN5, DHX9, MAPK15, PBX1, AP2B1,
NUMB, ALYREF, TCF3, FGFR4, MSI2, DHX15, PNKP, ABCE1, SART3, LCK, CDK8, TSSK1B, FGFR1, CSNK2A2, RMND5B, TIAM1, ZMYM6, PSMD2, RAD51C, ACIN1, RGS3, AKAP8, SRPK2, SCAF4, TOE1,
DHX30, CDK15, FYN, GRK2, PIK3CB, PARP12, MCM7, IBTK, MCM5, SKP1, PTPN4, PPIL4, POLA1, RANBP10, RBM27, PTK2, CHD1L, PDPK1, ATR, RYR1, DYRK2, MAP2K6, KLF5, WT1, WWOX,
PTK2B, RALY, RPS6KA5, DMC1, MAPK1, PLD2, SHC1, COPA, POLL
